Organism: Canis lupus familiaris
Source: miRDB v6.0
Method: targets predicted by MirTarget, scored from 50 to 100; a score above 80 is most likely real

Predicted targets, score 80 to 90 (112):
- G0S2 (G0/G1 switch 2)
- GPR61 (G protein-coupled receptor 61)
- HAPLN1 (hyaluronan and proteoglycan link protein 1)
- SNX18 (sorting nexin 18)
- HERC2 (HECT and RLD domain containing E3 ubiquitin protein ligase 2)
- RDH14 (retinol dehydrogenase 14)
- GPR137B (G protein-coupled receptor 137B)
- UBIAD1 (UbiA prenyltransferase domain containing 1)
- CAPZA2 (capping actin protein of muscle Z-line subunit alpha 2)
- YME1L1 (YME1 like 1 ATPase)
- RICTOR (RPTOR independent companion of MTOR complex 2)
- IQSEC2 (IQ motif and Sec7 domain ArfGEF 2)
- SLC35D3 (solute carrier family 35 member D3)
- AHI1 (Abelson helper integration site 1)
- VEGFC (vascular endothelial growth factor C)
- RSPH3 (radial spoke head 3)
- MLX (MAX dimerization protein MLX)
- MZT1 (mitotic spindle organizing protein 1)
- DENND4A (DENN domain containing 4A)
- TSPOAP1 (TSPO associated protein 1)
- NCK1 (NCK adaptor protein 1)
- NEDD4L (NEDD4 like E3 ubiquitin protein ligase)
- AGGF1 (angiogenic factor with G-patch and FHA domains 1)
- TACC1 (transforming acidic coiled-coil containing protein 1)
- TRAK2 (trafficking kinesin protein 2)
- KCNH7 (potassium voltage-gated channel subfamily H member 7)
- TRAPPC6B (trafficking protein particle complex subunit 6B)
- ARL15 (ADP ribosylation factor like GTPase 15)
- AP1S2 (adaptor related protein complex 1 subunit sigma 2)
- CNOT6L (CCR4-NOT transcription complex subunit 6 like)
- CLOCK (clock circadian regulator)
- PDGFD (platelet derived growth factor D)
- PLPP3 (phospholipid phosphatase 3)
- SCLT1 (sodium channel and clathrin linker 1)
- PRR16 (proline rich 16)
- RBM27 (RNA binding motif protein 27)
- CLEC14A (C-type lectin domain containing 14A)
- ADAM23 (ADAM metallopeptidase domain 23)
- NEUROD2 (neuronal differentiation 2)
- CDS1 (CDP-diacylglycerol synthase 1)
- STIM2 (stromal interaction molecule 2)
- TAF1A (TATA-box binding protein associated factor, RNA polymerase I subunit A)
- SLCO1C1 (solute carrier organic anion transporter family member 1C1)
- BSDC1 (BSD domain containing 1)
- EIF2S2 (eukaryotic translation initiation factor 2 subunit beta)
- HUNK (hormonally up-regulated Neu-associated kinase)
- ATAD2 (ATPase family AAA domain containing 2)
- RAD21 (RAD21 cohesin complex component)
- LTBP2 (latent transforming growth factor beta binding protein 2)
- OTC (ornithine transcarbamylase)
- GCC2 (GRIP and coiled-coil domain containing 2)
- VCAN (versican)
- GCNT1 (glucosaminyl (N-acetyl) transferase 1)
- SRSF12 (serine and arginine rich splicing factor 12)
- BOLA3 (bolA family member 3)
- CMKLR2 (chemerin chemokine-like receptor 2)
- PEAK1 (pseudopodium enriched atypical kinase 1)
- NEO1 (neogenin 1)
- GIMD1 (GIMAP family P-loop NTPase domain containing 1)
- ASPN (asporin)
- MYT1L (myelin transcription factor 1 like)
- UQCC6 (ubiquinol-cytochrome c reductase complex assembly factor 6)
- SELENOP (selenoprotein P)
- HOMER1 (homer scaffold protein 1)
- CAMSAP2 (calmodulin regulated spectrin associated protein family member 2)
- POT1 (protection of telomeres 1)
- RAD21L1 (RAD21 cohesin complex component like 1)
- LOC102151268 (keratin-associated protein 1-3-like)
- CYP26A1 (cytochrome P450 family 26 subfamily A member 1)
- PPP6R1 (protein phosphatase 6 regulatory subunit 1)
- ZBTB8A (zinc finger and BTB domain containing 8A)
- HOXA11 (homeobox A11)
- FAM222B (family with sequence similarity 222 member B)
- STMN2 (stathmin 2)
- RAI14 (retinoic acid induced 14)
- THUMPD2 (THUMP domain containing 2)
- HR (HR lysine demethylase and nuclear receptor corepressor)
- FNIP1 (folliculin interacting protein 1)
- PELI1 (pellino E3 ubiquitin protein ligase 1)
- ODR4 (odr-4 GPCR localization factor homolog)
- ZBTB35 (zinc finger and BTB domain containing 35)
- SMARCAD1 (SWI/SNF-related, matrix-associated actin-dependent regulator of chromatin, subfamily a, containing DEAD/H box 1)
- GBP5 (guanylate binding protein 5)
- PPM1D (protein phosphatase, Mg2+/Mn2+ dependent 1D)
- VAMP4 (vesicle associated membrane protein 4)
- TMEM245 (transmembrane protein 245)
- ZDHHC5 (zDHHC palmitoyltransferase 5)
- LTBP1 (latent transforming growth factor beta binding protein 1)
- TFEC (transcription factor EC)
- PAPPA2 (pappalysin 2)
- NDUFAF4 (NADH:ubiquinone oxidoreductase complex assembly factor 4)
- MAP4K3 (mitogen-activated protein kinase kinase kinase kinase 3)
- CA12 (carbonic anhydrase 12)
- LTV1 (LTV1 ribosome biogenesis factor)
- LCA5 (lebercilin LCA5)
- LPAR1 (lysophosphatidic acid receptor 1)
- TMEM181 (transmembrane protein 181)
- SLC9D1 (solute carrier family 9 member D1)
- ZER1 (zyg-11 related cell cycle regulator)
- TTLL7 (tubulin tyrosine ligase like 7)
- PPP2R5C (protein phosphatase 2 regulatory subunit B'gamma)
- C5H11orf87 (chromosome 5 C11orf87 homolog)
- KIF18B (kinesin family member 18B)
- OLFM3 (olfactomedin 3)
- ASCL1 (achaete-scute family bHLH transcription factor 1)
- RINL (Ras and Rab interactor like)
- DCAF1 (DDB1 and CUL4 associated factor 1)
- KLHL29 (kelch like family member 29)
- HECTD1 (HECT domain E3 ubiquitin protein ligase 1)
- TMED5 (transmembrane p24 trafficking protein 5)
- LRRN1 (leucine rich repeat neuronal 1)
- ANLN (anillin, actin binding protein)

Predicted targets, score 90 to 100 (50):
ATXN1 C21H11orf58 CADM2 CCL2 CCND2 CEBPB CEP70 CHSY3 CRIM1 FAF2 GNB2 GOLGA1 IFIT5 ITPRID2 KAT6A KCTD19 LOC100856533 MAPK6 MAPK7 MBLAC2 MMP14 MTMR10 NBEAL1 NCAM2 NEUROG2
NHLRC2 NKX2-2 PARP8 PDE10A PDE4B PDE7B PITX2 PPP1R2 PPTC7 PRDM11 PTAR1 PURA PWWP3B RELCH RPS6KA6 RSF1 SLC25A16 SRSF7 TAF4B TAF5L TBC1D23 TCIM TMEM108 TMEM267 TRIM23

Transcript models since retired from RefSeq, score 80 or more (289):
XM_003431530, XM_003433475, XM_003434578, XM_003639207, XM_005615368, XM_005615369, XM_005615370, XM_005615440, XM_005615501, XM_005615565, XM_005615566, XM_005615843, XM_005615963, XM_005616180, XM_005616182, XM_005616183, XM_005617273, XM_005617274, XM_005617398, XM_005618146, XM_005618147, XM_005618202, XM_005618203, XM_005618291, XM_005618292,
XM_005618293, XM_005618294, XM_005618295, XM_005618605, XM_005618606, XM_005618607, XM_005618608, XM_005618609, XM_005618610, XM_005618648, XM_005618655, XM_005618657, XM_005618848, XM_005619226, XM_005619812, XM_005619813, XM_005620092, XM_005620827, XM_005620829, XM_005621021, XM_005621399, XM_005621401, XM_005621402, XM_005621403, XM_005621404,
XM_005622270, XM_005622271, XM_005622377, XM_005622378, XM_005622452, XM_005622524, XM_005623820, XM_005623821, XM_005624519, XM_005624721, XM_005624722, XM_005624723, XM_005624991, XM_005625370, XM_005625371, XM_005625596, XM_005625653, XM_005625971, XM_005626399, XM_005626436, XM_005626917, XM_005627034, XM_005627035, XM_005627037, XM_005627039,
XM_005627560, XM_005627562, XM_005627906, XM_005628438, XM_005628749, XM_005628750, XM_005628752, XM_005628756, XM_005628785, XM_005629150, XM_005629197, XM_005629198, XM_005629199, XM_005629807, XM_005629808, XM_005630010, XM_005630066, XM_005630085, XM_005630088, XM_005630319, XM_005630320, XM_005630329, XM_005630373, XM_005630374, XM_005631045,
XM_005631308, XM_005631802, XM_005631935, XM_005632434, XM_005632436, XM_005633267, XM_005633832, XM_005633833, XM_005633834, XM_005633835, XM_005633836, XM_005634132, XM_005634437, XM_005634439, XM_005634440, XM_005634442, XM_005634469, XM_005635382, XM_005635768, XM_005638474, XM_005638644, XM_005638646, XM_005638648, XM_005638649, XM_005638651,
XM_005638652, XM_005638653, XM_005638780, XM_005638782, XM_005638783, XM_005638785, XM_005639199, XM_005640411, XM_005640579, XM_005641551, XM_005641552, XM_005641628, XM_005641629, XM_005642112, XM_014106272, XM_014106525, XM_014106725, XM_014106875, XM_014107331, XM_014107332, XM_014107333, XM_014107580, XM_014108939, XM_014108971, XM_014109014,
XM_014109029, XM_014109376, XM_014109378, XM_014109410, XM_014109411, XM_014109570, XM_014109760, XM_014109789, XM_014109790, XM_014109791, XM_014109817, XM_014109889, XM_014110563, XM_014110564, XM_014110566, XM_014110567, XM_014110761, XM_014110762, XM_014110764, XM_014110785, XM_014110787, XM_014110788, XM_014110839, XM_014110950, XM_014110951,
XM_014111561, XM_014111706, XM_014111759, XM_014111790, XM_014111917, XM_014112235, XM_014112237, XM_014112238, XM_014112239, XM_014112283, XM_014112633, XM_014112634, XM_014112648, XM_014113089, XM_014113090, XM_014113091, XM_014113092, XM_014113096, XM_014113099, XM_014113104, XM_014113105, XM_014113107, XM_014113109, XM_014113112, XM_014113124,
XM_014113126, XM_014113128, XM_014113159, XM_014113620, XM_014113704, XM_014114098, XM_014114099, XM_014114100, XM_014114535, XM_014114536, XM_014114759, XM_014115017, XM_014115049, XM_014115449, XM_014115660, XM_014115661, XM_014116364, XM_014116677, XM_014116678, XM_014116679, XM_014116680, XM_014116693, XM_014116696, XM_014117069, XM_014117463,
XM_014117467, XM_014117474, XM_014117509, XM_014117512, XM_014117517, XM_014117696, XM_014117997, XM_014118027, XM_014118028, XM_014118142, XM_014118809, XM_014118810, XM_014118812, XM_014119153, XM_014119761, XM_014119766, XM_014120280, XM_014120281, XM_014120352, XM_014120355, XM_014120356, XM_014120357, XM_014120358, XM_014120359, XM_014120360,
XM_014120361, XM_014120438, XM_014120439, XM_014120872, XM_014120885, XM_014120907, XM_014120923, XM_014120940, XM_014121470, XM_014121499, XM_014121500, XM_014121566, XM_014121567, XM_014122143, XM_531667, XM_532621, XM_533443, XM_533554, XM_535503, XM_535771, XM_536248, XM_536559, XM_538426, XM_543050, XM_543764,
XM_544207, XM_544680, XM_546261, XM_546374, XM_547086, XM_547295, XM_843457, XM_844788, XM_845071, XM_846157, XM_847774, XM_848169, XM_849368, XM_863178

microRNA: cfa-miR-374b
